EXOC5
Homo sapiens, Harmonizome dataset Pathway Commons Protein-Protein Interactions

exocyst complex component 5. The protein encoded by this gene is a component of the exocyst complex, a multiple protein complex essential for targeting exocytic vesicles to specific docking sites on the plasma membrane. Though best characterized in yeast, the component proteins and functions of exocyst complex have been demonstrated to be highly conserved in higher eukaryotes. At least eight components of the exocyst complex, including this protein, are found to interact with the actin cytoskeletal remodeling and vesicle transport machinery. The complex is also essential for the biogenesis of epithelial cell surface polarity. [provided by RefSeq, Jul 2008] (NCBI Entrez Gene Database, 10640)

Link: http://www.ncbi.nlm.nih.gov/gene/10640
Set type: interacting protein
Association: protein-protein associations from low-throughput or high-throughput protein-protein interaction data
Measurement: association by data aggregation

Genes (1514):
AARS1, ABCD1, ABCF1, ABCF3, ABI1, ABR, ACAP2, ACIN1, ACLY, ACOT11, ACOT8, ACSF2, ACTB, ACTG1, ACTG2, ACTL6A, ACTN1, ACTN2, ACTN3, ACTN4, ACTR1A, ACTR2, ACTR3B, ADAM10, ADCK1,
ADK, ADNP, ADRM1, AFG2A, AFG2B, AFG3L2, AGK, AGPAT5, AHCY, AHNAK, AIDA, AIMP1, AKAP8, AKT1S1, ALAD, ALDH18A1, ALDH1L2, ALDH2, ANAPC1, ANAPC2, ANAPC7, ANKFY1, ANKRD11, ANLN, ANXA1,
ANXA11, ANXA2, ANXA3, ANXA4, ANXA5, ANXA6, ANXA7, ANXA9, AP1B1, AP1G1, AP1M2, AP1S1, AP2A1, AP2A2, AP2B1, AP2M1, AP3B1, AP3D1, AP3M1, AP3S1, APBB1IP, APEH, API5, APPL2, AQR,
ARAF, ARAP1, ARAP3, ARCN1, ARF1, ARF4, ARF5, ARF6, ARFGEF1, ARFGEF2, ARFIP1, ARFRP1, ARGLU1, ARHGAP1, ARHGAP17, ARHGAP18, ARHGAP35, ARHGAP4, ARHGAP8, ARHGEF1, ARHGEF10L, ARHGEF2, ARHGEF26, ARHGEF7, ARID1A,
ARL1, ARL15, ARL2, ARL5A, ARL6IP1, ARL8A, ARL8B, ASAH1, ASPSCR1, ATAD1, ATAD3A, ATAD3C, ATG3, ATG5, ATG7, ATL3, ATM, ATP1A1, ATP1A2, ATP1A3, ATP1A4, ATP2A1, ATP2A2, ATP2A3, ATP2B1,
ATP2B2, ATP2B3, ATP2B4, ATP4A, ATP5F1B, ATP6V0C, ATP6V0D1, ATP6V1A, ATP6V1B2, ATP6V1C1, ATP6V1C2, ATP6V1D, ATP6V1E1, ATP6V1G1, ATP6V1H, ATR, ATRX, ATXN10, AURKA, AURKB, BABAM1, BABAM2, BAG6, BAIAP2, BAZ1A,
BAZ1B, BCAP29, BCAP31, BCAS2, BCCIP, BCL7C, BCLAF1, BET1, BID, BIN1, BLM, BLOC1S1, BLOC1S2, BLOC1S4, BLOC1S5, BLOC1S6, BNIP1, BRD2, BRD4, BRD7, BRD8, BRIX1, BTAF1, BUB1, BUB1B,
BUB3, BZW1, BZW2, C2CD5, CAB39, CACYBP, CADPS2, CALM1, CALR, CAMK2D, CAND1, CANX, CAP1, CAPG, CAPN2, CAPZA1, CARD10, CARD9, CARS1, CASK, CAT, CCDC50, CCNB1, CCND1, CCNT1,
CCT2, CCT3, CCT4, CCT5, CCT6A, CCT7, CCT8, CDC16, CDC20, CDC23, CDC27, CDC37, CDC42, CDC42BPB, CDC42BPG, CDC42SE2, CDC5L, CDC73, CDH2, CDIPT, CDK1, CDK11A, CDK12, CDK3, CDK4,
CDK5, CDK9, CDKN2AIP, CENPV, CFL1, CHD1L, CHD3, CHD4, CHD7, CHD8, CHEK1, CHERP, CHI3L1, CHMP1A, CHMP1B, CHMP2A, CHMP5, CHMP6, CHP1, CIB1, CISD2, CKAP4, CKAP5, CLASP1, CLASP2,
CLCN7, CLGN, CLINT1, CLN5, CLP1, CLPB, CLTA, CLTC, CNN2, CNOT1, CNOT10, CNOT11, CNOT12, CNOT3, CNPY3, COG3, COG4, COG5, COLGALT1, COMMD3, COPA, COPB1, COPB2, COPE, COPG1,
COPG2, COPS3, COPS5, COPS6, COPZ1, CORO7, CPLX1, CPNE1, CPNE3, CPSF1, CPSF2, CPSF3, CPSF4, CPSF6, CPSF7, CPT1A, CSDE1, CSE1L, CSK, CSNK1A1, CSNK1D, CSNK2A2, CSTF3, CTNNA1, CTNNB1,
CTNND1, CTPS1, CTPS2, CTSA, CTTN, CUL1, CUL4A, CUL4B, CUX1, CWC15, CYFIP1, CYFIP2, CYRIA, CYRIB, DARS1, DCTN1, DCTN2, DCTN3, DDB1, DDOST, DDX1, DDX17, DDX19A, DDX19B, DDX21,
DDX23, DDX39A, DDX39B, DDX3X, DDX41, DDX42, DDX46, DDX47, DDX5, DDX6, DEPDC7, DGKK, DGKQ, DHCR24, DHCR7, DHX15, DHX8, DHX9, DIAPH1, DIAPH3, DIDO1, DLST, DMAP1, DNAJA1, DNAJA2,
DNAJC13, DNAJC9, DNM1, DNM1L, DNM2, DNM3, DNMBP, DOCK1, DOCK2, DOCK5, DOCK6, DOCK8, DOP1B, DPF2, DPYSL2, DRG1, DSP, DST, DTNBP1, DTYMK, DUSP3, DYNC1H1, DYNC1I2, DYNC1LI1, DYNC1LI2,
DYNLL1, DYNLRB1, EBNA1BP2, ECSIT, ECT2, EDC4, EEF1A1, EEF1D, EEF1G, EEF2, EEFSEC, EFTUD2, EGFR, EHD1, EHD4, EHMT1, EIF2B1, EIF2B2, EIF2B3, EIF2B4, EIF2B5, EIF2D, EIF2S1, EIF2S2, EIF2S3,
EIF3B, EIF3D, EIF3E, EIF3F, EIF3G, EIF3H, EIF3I, EIF3L, EIF4A1, EIF4A2, EIF4A3, EIF4G1, EIF4G2, EIF4G3, EIF5B, ELAVL1, ELF2, ELMO2, ELMO3, ELP1, ENAH, EPB41L2, EPB41L3, EPB41L5, EPHA2,
EPHB2, EPPK1, EPS8, EPS8L2, EPS8L3, ERAL1, ERBB3, ERBIN, ERCC1, ERCC6L, ERGIC1, ERGIC2, ERGIC3, ERLIN1, ERLIN2, ESYT1, ESYT2, ETF1, ETV6, EWSR1, EXOC1, EXOC2, EXOC3, EXOC4, EXOC6,
EXOC7, EXOC8, EXOSC10, EXOSC6, EXPH5, FAF1, FAF2, FANCD2, FANCI, FAR1, FASN, FDFT1, FEN1, FERMT1, FGD3, FGD4, FHOD1, FIG4, FIP1L1, FKBP8, FLII, FLNB, FLOT1, FNBP1L, FRMPD3,
FUBP1, FUS, FYTTD1, G3BP2, GAA, GADD45GIP1, GALC, GALK1, GAPDH, GAPVD1, GARS1, GART, GATAD2A, GATAD2B, GBA1, GBF1, GCN1, GDI2, GEMIN4, GEMIN6, GFPT1, GFPT2, GIGYF2, GLYR1, GM2A,
GMPS, GNA11, GNA12, GNA13, GNA14, GNAI1, GNAI2, GNAI3, GNAL, GNAO1, GNAQ, GNAS, GNAT3, GNB1, GNB3, GOLGA7, GOLGB1, GOLIM4, GOLPH3, GOLPH3L, GOLT1B, GOPC, GOSR1, GOSR2, GPRC5A,
GPS2, GRB2, GRIPAP1, GRK2, GRK3, GRTP1, GSDME, GSK3B, GSPT1, GTF2I, GTF3C1, GTF3C2, GTF3C3, GTF3C4, GTF3C5, GTPBP1, GTPBP4, GULP1, HADHA, HADHB, HARS1, HAT1, HAUS1, HAUS3, HAUS7,
HAX1, HBS1L, HCFC1, HDAC1, HDAC2, HDLBP, HEATR3, HELLS, HGS, HIC2, HIP1, HIP1R, HIRA, HLA-B, HLA-C, HLTF, HNF4A, HNRNPA0, HNRNPA1, HNRNPA2B1, HNRNPA3, HNRNPAB, HNRNPC, HNRNPD, HNRNPF,
HNRNPH1, HNRNPK, HNRNPM, HNRNPR, HNRNPU, HOOK1, HOOK2, HSP90AA1, HSP90AA2P, HSP90AA4P, HSP90AB1, HSP90AB2P, HSP90AB4P, HSP90B1, HSPA12A, HSPA1B, HSPA5, HSPA6, HSPA8, HSPA9, HSPB1, HSPD1, HTATSF1, HTT, HUWE1,
IARS1, ICA1, IDH1, IDH2, IK, IKBIP, IKBKB, IKBKG, ILF2, ILF3, ILK, ILKAP, IMMT, IMPDH2, INTS1, INTS12, INTS13, INTS3, INTS6, INTS8, IPCEF1, IPO5, IPO7, IPO8, IPO9,
IQGAP1, IQGAP2, IQGAP3, IRF9, IST1, ITGB2, ITPK1, JAK1, KANSL1, KARS1, KCTD12, KDM1A, KHDRBS1, KHSRP, KIF11, KIF1A, KIF20B, KIF21A, KIF27, KIF2A, KIF2C, KIF4A, KIF5A, KIF5B, KIF5C,
KIFBP, KIFC1, KLC1, KLC2, KLC4, KMT2D, KNL1, KNTC1, KPNA1, KPNA2, KPNB1, KTI12, KTN1, LAMP1, LAMP2, LAMTOR3, LANCL1, LARS1, LAS1L, LCP1, LDLRAP1, LEMD3, LENG9, LGMN, LGR5,
LIMS1, LIN7C, LMAN2, LMNA, LMO7, LPCAT1, LPCAT2, LRBA, LRCH4, LRP10, LRPPRC, LRRC1, LRRC40, LRRC47, LRRC8C, LRWD1, LSG1, LUC7L2, LYN, M6PR, MACF1, MAD1L1, MAD2L1, MAGED2, MAGEE2,
MAP1S, MAP2K2, MAP2K3, MAP2K4, MAP2K7, MAP7, MAPK1, MAPK13, MAPK14, MAPK3, MAPK7, MAPK8, MAPK8IP3, MAPKAPK2, MAPKAPK3, MAPRE1, MARK2, MARS1, MATR3, MBD3, MCM2, MCM4, MCM6, MDN1, MED12,
MED12L, MED16, MED4, MELK, METTL13, MLH1, MLKL, MOB1B, MOGS, MON2, MORF4L1, MORF4L2, MOSPD2, MPP2, MRE11, MSH2, MSH6, MTA2, MTA3, MTOR, MTREX, MVB12A, MVP, MYBBP1A, MYH1,
MYH13, MYH15, MYH2, MYH3, MYH4, MYH6, MYH7, MYH8, MYH9, MYO15B, MYO1E, MYO1F, MYO5A, MYO6, MYO7B, MYOF, NAAA, NACC1, NAGLU, NAPA, NAPG, NAT10, NBN, NCAPD2, NCAPG,
NCAPH, NCKAP1L, NCOR1, NCOR2, NCSTN, NDC80, NDUFS1, NEDD1, NEK6, NEK9, NELFB, NELFCD, NEU1, NF1, NF2, NFIC, NFKB2, NIBAN1, NIBAN2, NIPBL, NKIRAS2, NOLC1, NOMO1, NONO, NPM1,
NR2C2, NR2F2, NR2F6, NRAS, NRBP1, NRDC, NRG1, NSF, NSMCE3, NSUN5, NUCLEOLIN, NUDC, NUDT21, NUF2, NUP107, NUP153, NUP155, NUP37, NUP50, NUP93, OGDH, OGDHL, OLA1, ONECUT1, OPLAH,
ORC2, ORC3, OSBP, OSBPL10, OSBPL11, OSBPL3, OSBPL8, OTULINL, OXSR1, PABPC1, PABPC3, PABPC4, PABPN1, PACSIN2, PAICS, PAK1, PAK4, PARP1, PARP4, PARVA, PARVB, PAXIP1, PBRM1, PCBP1, PCBP2,
PCF11, PCNT, PCTP, PCYOX1, PDCD4, PDCD6, PDCD6IP, PDHA1, PDHB, PDIA6, PDLIM7, PDS5A, PDS5B, PDZD8, PELO, PELP1, PFKL, PFKM, PFKP, PGAM5, PHB1, PHB2, PHGDH, PHLDA2, PHLDA3,
PICALM, PICK1, PIK3C2B, PIK3R1, PIK3R4, PIN1, PITPNA, PITPNB, PITPNM1, PKN2, PKP3, PLA2G4A, PLA2G4B, PLAA, PLEC, PLEK2, PLEKHA1, PLEKHA2, PLEKHA5, PLEKHA7, PLEKHF2, PLEKHG3, PLEKHH1, PLIN3, PLK1,
PLOD1, PLRG1, PLS1, PLS3, PMF1, PNN, POGZ, POLD1, POLE, POLR1C, POLR2A, POLR2E, POLR3D, POLR3E, PPA2, PPFIA1, PPM1A, PPM1B, PPM1D, PPP1CA, PPP1CB, PPP1CC, PPP1R7, PPP1R9B, PPP2CA,
PPP2CB, PPP2R1A, PPP2R1B, PPP2R2A, PPP4R3A, PPP5C, PPT1, PRAF2, PRCC, PRKAA1, PRKAB1, PRKACA, PRKACB, PRKAG1, PRKAR2A, PRKCD, PRKCG, PRKDC, PRMT1, PRMT5, PRP4K, PRPF19, PRPF3, PRPF40A, PRPF6,
PRPF8, PRR4, PSAP, PSEN1, PSMC1, PSMC2, PSMC3, PSMC4, PSMC5, PSMC6, PSMD1, PSMD11, PSMD12, PSMD13, PSMD14, PSMD2, PSMD3, PSMD6, PSMD7, PSTPIP2, PTBP1, PTBP2, PTBP3, PTK2, PTK2B,
PTP4A1, PTPN1, PTPN6, PTPN9, PUF60, PUM1, PUM2, PURA, PWP1, QARS, RAB10, RAB11A, RAB11B, RAB13, RAB14, RAB17, RAB18, RAB19, RAB1A, RAB1B, RAB20, RAB21, RAB23, RAB25, RAB2A,
RAB33B, RAB35, RAB3GAP1, RAB3GAP2, RAB43, RAB5A, RAB5B, RAB5C, RAB6A, RAB7A, RAB8A, RAB9A, RABAC1, RABEP1, RABL2A, RABL3, RABL6, RAC1, RACGAP1, RACK1, RAD18, RAD21, RAD50, RAE1, RALA,
RALB, RALY, RAN, RANBP1, RANBP17, RANBP2, RANGAP1, RAP1A, RAP1GDS1, RAP2B, RAPGEF4, RARS1, RASL11A, RAVER1, RB1, RBBP4, RBBP5, RBBP7, RBM10, RBM14, RBM15, RBM17, RBM39, RBM4, RBM45,
RBM7, RBMX, RBX1, RCOR1, REPS1, RFC2, RFC3, RFC4, RFC5, RFX1, RFX5, RHEB, RHOA, RHOF, RHOG, RHOQ, RHOT1, RHOT2, RIC8A, RIF1, RIMS1, RIN1, RING1, RINT1, RIOK1,
RMND1, RNF130, RNF17, RNF2, RNF32-DT, RNH1, RNPEP, ROCK1, ROCK2, RPL12, RPL13, RPL19, RPL22, RPL23A, RPL24, RPL3, RPL31, RPL36, RPL4, RPL7A, RPL8, RPLP0, RPS13, RPS14, RPS18,
RPS19, RPS25, RPS3, RPS6KA1, RPS6KA2, RPS6KA3, RPS6KA4, RPS6KA5, RPS6KB2, RRAS, RRAS2, RRM1, RSF1, RSU1, RTCB, RTN3, RUFY1, RUVBL1, RUVBL2, RXRB, SACM1L, SAR1A, SART1, SART3, SCAF8,
SCAMP1, SCAMP2, SCAMP3, SCAMP4, SCARB2, SCCPDH, SCFD1, SCFD2, SCP2, SCRIB, SCYL1, SCYL2, SDF4, SDHA, SEC22B, SEC23A, SEC23B, SEC24C, SEC31A, SEC31B, SEC61A1, SEC61B, SEC61G, SEC63, SEH1L,
SEL1L, SELENBP1, SENP3, SEPTIN10, SEPTIN11, SEPTIN14, SEPTIN2, SEPTIN7, SEPTIN8, SEPTIN9, SERPINB8, SERPINH1, SETX, SF3A1, SF3A2, SF3A3, SF3B1, SF3B2, SF3B3, SF3B4, SFI1, SFPQ, SFT2D2, SFT2D3, SFXN3,
SGK3, SH2D3A, SH3BP1, SH3GL2, SH3GLB1, SH3GLB2, SHB, SHC1, SHD, SHOC2, SHROOM3, SIGMAR1, SIN3A, SKP1, SLC1A5, SLC25A12, SLC25A13, SLC25A24, SLC25A33, SLC30A9, SLC3A2, SLC7A5, SMAD2, SMAD4, SMARCA2,
SMARCA5, SMARCAD1, SMARCB1, SMARCC1, SMARCC2, SMARCD1, SMARCE1, SMC1A, SMC2, SMC3, SMC4, SMCHD1, SMN2, SNAP23, SNAP29, SNAPC4, SNAPIN, SND1, SNF8, SNPH, SNRNP200, SNRNP40, SNRNP70, SNRPA, SNRPA1,
SNRPB2, SNRPD1, SNRPD3, SNRPE, SNTB2, SNUPN, SNW1, SNX1, SNX12, SNX13, SNX14, SNX15, SNX17, SNX2, SNX27, SNX3, SNX4, SNX5, SNX6, SNX7, SNX8, SNX9, SOX10, SPC25, SPECC1L,
SPEN, SPTAN1, SPTBN1, SQOR, SQSTM1, SREK1, SRP19, SRP54, SRP68, SRP72, SRPRA, SRRM1, SRRM2, SRSF1, SRSF11, SRSF2, SRSF3, SRSF4, SRSF5, SRSF6, SRSF7, SSUH2, STAB1, STAG1, STAG2,
STAM, STAMBPL1, STARD10, STARD5, STARD7, STAT1, STAT3, STAT5A, STAT5B, STAT6, STEAP3, STK24, STK38, STK39, STOML2, STX12, STX16, STX17, STX18, STX3, STX4, STX5, STX7, STXBP2, STXBP3,
SUGT1, SUMO1, SUN2, SUPT16H, SUPV3L1, SURF4, SWAP70, SYK, SYMPK, SYNCRIP, SYNE2, SYNJ2BP, TAF1, TAF12, TAF15, TAF5L, TAF9, TAGLN2, TANC2, TAOK1, TAOK3, TAP1, TAP2, TARDBP, TARS1,
TBC1D1, TBC1D10B, TBC1D15, TBC1D17, TBC1D4, TBC1D9B, TBL1XR1, TBX21, TCP1, TEC, TECR, TELO2, TFRC, TGFBRAP1, THAP1, THOC1, THOC2, THRAP3, TIAL1, TIMM50, TJP1, TJP2, TLN1, TLN2, TM9SF1,
TMED1, TMED10, TMOD3, TMPO, TNFAIP2, TNFAIP8, TNK1, TNPO1, TNPO2, TOM1, TOX4, TP53BP2, TPP1, TPR, TPX2, TRAP1, TRAPPC3, TRAPPC4, TRAPPC5, TRIM21, TRIM24, TRIM28, TRIP12, TRIP13, TRMT1L,
TRRAP, TRUB1, TSC1, TSG101, TTC19, TTI1, TTK, TUBA1C, TUBA3E, TUBA4A, TUBAL3, TUBB, TUBB1, TUBB3, TUBB4A, TUBB4B, TUBB8, TUBG1, TUBGCP2, TUBGCP3, TUBGCP4, TUFM, TWF1, TXLNA, TXLNG,
U2AF1, U2AF2, U2SURP, UBA1, UBA5, UBA7, UBC, UBD, UBE2M, UBE2N, UBE2Q1, UBE2S, UBE3C, UBL4A, UBN1, UCHL3, UCHL5, UHRF1, ULK3, UMPS, UNC45A, UNC93B1, UPF1, UPF2, UQCRC2,
URGCP, USE1, USH1C, USO1, USP10, USP15, USP24, USP39, USP48, USP8, USP9X, VAC14, VAMP3, VAMP7, VAMP8, VAPA, VAPB, VARS1, VASP, VAV2, VCP, VDAC2, VIM, VIPAS39, VPS11,
VPS16, VPS18, VPS25, VPS26A, VPS28, VPS29, VPS33A, VPS33B, VPS35, VPS36, VPS37B, VPS39, VPS45, VPS4A, VPS4B, VPS51, VPS52, VRK1, VTA1, VTI1A, WAPL, WASF2, WASH2P, WASHC2A, WASHC4,
WASHC5, WASL, WDFY1, WDFY3, WDR18, WDR33, WDR5, WDR77, WIZ, WLS, WRNIP1, XPO1, XPO4, XPO5, XPO6, XPO7, XPOT, XRCC4, XRCC5, XRCC6, XRN2, YBX3, YEATS4, YIF1A, YKT6,
YLPM1, YTHDC2, YWHAE, YY1, ZBTB7C, ZC3HC1, ZFPL1, ZFYVE1, ZMPSTE24, ZNF326, ZNF638, ZW10, ZWILCH, ZWINT
